Glycolysis I
Homo sapiens, SMPDB, Enrichment Map gene sets

Identifier: SMP0002312

Genes (10):
FBXO43, GPM2, MAL11, MCM2, PFKM, PGI1, SLC5A5, TPI1, YNR071C, YOR283W
